GO term: negative regulation of dephosphorylation
Species: Homo sapiens
Database: Gene Ontology annotations
Description: Any process the stops, prevents, or reduces the frequency, rate or extent of removal of phosphate groups from a molecule.
Identifier: GO:0035305
Synonyms: down regulation of dephosphorylation; down-regulation of dephosphorylation; downregulation of dephosphorylation
Parent terms: is a regulation of dephosphorylation; is a negative regulation of phosphate metabolic process
Regulates: negatively regulates dephosphorylation
Child terms with annotated genes: negative regulation of phosphatase activity (6)
Aspect: biological process
Evidence codes: IDA direct assay; IEA electronic annotation; ISS sequence or structural similarity

Genes annotated directly (3):
- DRD2 (dopamine receptor D2): involved in, IEA
- EPM2A (EPM2A glucan phosphatase, laforin): involved in, IDA PMID:18617530
- INPP5K (inositol polyphosphate-5-phosphatase K): involved in, ISS; IEA

Further genes annotated to more specific terms (5):
- ARPP19 (cAMP regulated phosphoprotein 19)
- CHP1 (calcineurin like EF-hand protein 1)
- MAST3 (microtubule associated serine/threonine kinase 3)
- MT-RNR1 (mitochondrially encoded 12S RNA)
- URI1 (URI1 prefoldin like chaperone)
